microRNA set: Monocytic leukemia
Species: Homo sapiens
Database: miEAA, MNDR precursor

microRNAs (2):
hsa-mir-29a, hsa-mir-29b-1
